Organism: Homo sapiens
Source: Harmonizome dataset GeneRIF Biological Term Annotations
Set type: biological term
Association: gene-biological term associations from literature-supported statements describing functions of genes
Measurement: association by literature curation

Genes (907):
TRADD, FUSE, PFDN5, RNASEL, RPP14, LGALS8, CHID1, FGB, KCNH5, FADD, CIITA, AHR, GRB2, KCND2, GRIN1, GSK3B, NEDD4, CD276, NOSIP, ETV6, FGFR1, GAPDH, ACTN1, RABAC1, KAT5,
SRRM2, CCND3, ERCC6, KLRC1, NPM1, TFRC, MYH11, ZWINT, MCL1, PROC, NPHP4, TRAF1, CTNNB1, FMOD, ADAM12, TPM3, TBXA2R, TXNDC5, TRAF6, SCNN1B, DVL2, KAZN, AGBL2, ATP7B, ZNF512B,
HDAC1, ALB, GTF2B, ADH1B, RPA1, PER2, IKBKB, EHD1, EGR1, DDX17, UBE2B, BCL2L13, CEL, RAC1, NAP1L4, RBBP8, ADIPOQ, SIRPA, KDM5B, PPEF2, BCHE, UFL1, IGSF8, NLRC3, RAB7A,
INPPL1, KHSRP, CIZ1, IL1B, ACBD3, CD244, APP, NEWENTRY, MYOC, PAIP1, BORA, ADRB2, UCHL5, AQP2, NIPSNAP1, ELOC, HIP1, DEPTOR, AKT1, ARHGEF7, RBCK1, SPATS1, MYO1C, NDFIP1, IFNAR2,
FLCN, GNRH2, MAPK3, NODAL, BCL9, HSPB1, STX4, DYNLL1, TRA2B, PTGDR2, UHMK1, RARS1, RIC8B, C1QC, LAMA4, ADAM10, ZDHHC13, ITGAV, HMMR, AGER, ZNF268, SLC6A4, PRKACB, AR, ERBB2,
GIPR, SCT, MX1, LDLR, E2F1, TSPY1, STIP1, XPA, KRT18, CACNA1S, ODC1, MYB, PCSK1, HSPA4, SLA2, THBS1, BMPR1A, HLA-E, MAGEA1, TRAP1, TRIM28, SMYD3, FBLIM1, NCF2, CHERP,
NR4A1, PPM1L, S100A6, LCK, NPSR1, TMBIM4, CBL, CBX4, BST2, GNRHR, PDCD6IP, FYTTD1, VKORC1, KLRD1, SRSF3, SMO, CACNA1C, VDAC2, EIF3I, CUL9, ZAP70, SHARPIN, HHEX, RUMY1, CDH1,
EIF4A3, IL5, NOTCH3, PKD1, APLP1, PHETA1, ALOX5AP, TRERF1, CXCR2, EGFR, RYR1, KLF2, DDB1, MSL1, MIR127, UPF3B, AURKAIP1, EHMT2, CDC25C, IRS2, GSK3A, ELOB, EIF4EBP1, CBX7, TFF1,
ANXA7, DVL3, TIMP1, CRYAB, PAK4, NR1I2, GRIN3A, MDM2, CLU, BBC3, SLC2A1, HRK, NR0B1, EPHX1, TAF4, RIPK2, ABI1, RS1, BCL2L1, MED25, NTRK1, TJP1, MYC, MUC4, CLDN1,
PCMT1, EPS15, UBE2N, ORM1, BCL2, HSPD1, CRYAA, CHMP1B, ADORA2A, ELF3, MAP3K1, STXBP2, RICTOR, COPB2, TCOF1, GPHN, SCNN1G, EP300, ITGB5, SNCA, PTPRN, WIPF1, HDAC2, MINDY3, BDNF,
NFKB1, SMARCA4, ATG5, PPP1R10, PRNP, ANXA2, GAS6, DAZ1, IFNA2, VPS4A, CBFB, TNFRSF11B, ITGB3, CRBN, CXCR4, ACTN2, CDKN1A, JUND, TMBIM1, APOE, APBB2, BECN1, ARL1, BCL3, TBC1D8,
ATP2B1, NHERF1, ATRIP, GPR50, CXCR1, CUL4A, HDAC4, AGTRAP, PPP2CA, YY1, NRIP1, TARDBP, MAPK1, IL32, BAX, HOOK1, SUMO1, GADD45GIP1, NDEL1, ACTN4, TRIB3, SHH, CETP, RACK1, TGFBR2,
MATR3, FURIN, TADA3, LEF1, FAIM2, FMR1, PROS1, DYNC1H1, HSPA1A, CHRM2, CBX3, TNFRSF21, NBR1, PYGO2, MAOA, PCM1, AHI1, ASPH, GMNN, LEP, DPP8, DNAJB1, PDE4D, PITX2, SLC22A11,
JAK2, PTPN3, WAPL, FBXW7, SOD1, MIR25, DOT1L, SRSF9, IER3, IRF3, GNMT, CCR3, STARD7, CTPS1, PACSIN1, TNFSF14, UBE2I, KIFBP, BRAF, RNF112, PSMC4, NEK1, API5, GGT1, SH3KBP1,
SP7, SPP1, XRCC6P3, HSPA5, MAP3K5, FGF13, PTPN11, CCL5, PDS5A, CALM1, RUNX2, ARNT, GHR, CTCF, MIR433, PIN1, XPO1, AJUBA, USO1, NOL3, PCBP3, TNF, ESR2, RAB21, FUBP1,
EXOC1, CAPN10, PAEP, CSNK1A1, MIR155, GRIA2, SKP2, SRC, SORBS2, AKAP9, IRX4, MAPK14, ZEB2, ZW10, SPRY1, RELA, HSPA8, LCP2, CD47, SERPINE1, DTNBP1, ADIPOR1, RIPK1, TNRC6A, LRRC7,
SCD, CCND1, ZNF148, PFN1, FOXN3, CALHM1, IL18, CD81, STAT3, KAT6B, HYAL1, PRAF2, PPARGC1A, CYP2C9, RELB, MAPK9, VASP, GABRA1, TLR4, PCBP1, HSP90AA1, KLRG1, F2, YARS1, NOD1,
KCNN2, PATZ1, DDX3X, PDZK1, PCK1, HDAC6, TLR2, ZFYVE26, DISC1, PPIA, L3MBTL1, SPAG9, RHCE, APOBEC3H, MAD1L1, TAF10, PRPF18, GIP, LY9, F2R, PHETA2, BTN2A1, GLI1, SMN1, DAPK1,
BNIPL, BNIP3, MCM6, NOS2, NUP153, NRP1, RNF146, ANKRD27, DACH1, AGT, ATF5, SMAD1, HSPE1, NUPR1, ANXA1, TRIP10, ITGA5, DNMT3L, WASHC5, ANLN, MAP3K8, EED, FCN1, FGF2, PID1,
TGFB1, PLK1, PTPA, PXN, RB1CC1, WIPI2, PRKDC, SCP2, SPG11, CD44, PPP1R13L, CHRM3, TMBIM6, GRINA, ATG13, CREBBP, ATP7A, MDK, AKAP13, PSRC1, CXCL8, NLRP3, TNIP1, CAST, TSG101,
WASF1, AAAS, CD38, IRF5, RPSA, GP1BB, EIF2AK2, BID, SLC36A1, YPEL5, NOD2, ERP27, CYP4F2, SERPINB9, TACC2, GRN, APLN, CDKN1B, CASR, KCNJ6, SMURF1, ARHGAP15, MIR17, ABCC1, LHB,
CLOCK, BRIP1, MAPT, HMGA2, RASSF2, CETN2, LIG3, POMC, PDZD11, KCNH1, DNAH12, HNRNPC, MPL, SPOCK2, TP53BP2, SRF, SLC5A5, PKM, SETD2, RNF4, BCL9L, PPARG, RTN4, BRCA1, COMT,
SIL1, PEA15, FBP1, BRAT1, ARID1B, BAK1, PSIP1, GULP1, KCNH2, CDT1, GP6, TXN, CASP8, PPIB, HAP1, GATAD2B, PUF60, AAMP, SPEN, TBX1, ATRX, LILRB2, PRKAB1, SMOC1, CYTIP,
CYP1A2, MTA1, PLEC, ATXN3, PCNA, SCNN1A, ADCY7, CENPW, SRR, AIPL1, GIT2, NOX1, F10, SIX1, IGAD1, ILF3, BARD1, ARID4A, KTN1, GPR107, MITF, VWF, SIRT3, AOC1, NAP1L1,
TCF7L2, CDK2, WIPI1, ULK1, TSPAN1, PDLIM7, HIF1A, SIRT1, BCR, LRP6, RARRES1, PON1, TACSTD2, GRK4, ACE2, SPAG16, IL6, ERI1, LRRK2, STMN1, KHDC4, CDK11A, NTHL1, SP110, TLE3,
GOLPH3, CD247, CCN2, MTDH, TF, TIA1, CHD7, EYA1, SNAPIN, RRBP1, FCGR1A, RASD1, CCL3, PIAS1, RNF25, GGNBP1, TPPP, OCRL, EIF4G1, UBE2D3, ANGPT2, GP9, STBD1, LBR, NOM1,
KCNA4, HOXD10, FIS1, CGN, ZBTB33, NUP214, STAT6, CCL18, DUSP3, SGIP1, GP1BA, SLIT2, SNCAIP, PTEN, UPF3A, FEZ2, VIM, VDR, SYK, CHUK, GRIP1, KAT2B, PTGS2, LINGO1, CTSD,
POLDIP2, GABARAPL1, WBP2, SPTBN1, ING4, PRAP1, TFAP2A, PCGF6, MAGEA11, TLE1, ZBTB16, INCA1, SP1, PTPN2, XRCC5, FAS, CD40, MTOR, VTN, ANXA6, TSPAN6, OLFML2A, MIR143, FKBP15, RAPGEF2,
XPC, ANXA8, PLK4, FBXO22, DNA2, HHIP, RB1, AP5B1, IFNG, DYNC1I2, ADAR, LMO4, PROP1, MICAL1, MYH9, SSB, GUCY2D, TTPA, C1QB, LMNA, RAPH1, XIAP, HIPK4, SNAI1, IL18R1,
BLTP3B, F8, E2F4, FPR1, MPZ, CDKN2A, GHITM, CSMD1, BRD2, XRCC6, LIMK1, DAZAP1, UPF2, B2M, UIMC1, ESR1, IL1R1, CCNA1, PIK3CA, HIPK2, PITPNM3, TCF3, PDCD1, RAD18, KCNIP3,
FTH1, LRWD1, GPRASP1, PTTG1, KCNA3, CD14, HLA-C, ECM1, ITGA2, PDCD4, FEZ1, MMP9, PRKN, ADAM17, PPL, COPS5, SMARCB1, PIAS4, NFASC, GABRB2, CD8A, C1QA, MELTF, FNIP1, BACE1,
EYA4, CD40LG, CFLAR, ABL1, KIR2DS4, GSPT1, S100B, CENPB, MUC16, DAXX, MAPK8IP1, AIP, JAM2, TXNIP, PGR, PCIF1, DNMT3B, IL4R, MPG, ESCO1, TRIM22, TRAPPC2B, PINX1, SLC12A2, RPA2,
NEIL1, EIF4E, GRB10, DHX9, CD48, LRRFIP1, TP53, ROBO1, PDIA3, SLC25A27, KPNA1, TP53BP1, SAMHD1, AMBRA1, POU3F3, HIP1R, PIK3R1, RAD52, DGCR6L, NAP1L2, TGFBI, VEGFA, KIF1B, DRD2, EXOSC8,
SLC5A6, CEBPB, APLNR, ORAI1, OTC, RHEB, SND1, PLAT, AURKA, CTNND1, PRKRA, RAB11FIP2, HOXA10, RECQL5, B3GAT2, ADAMTS13, SLC11A2, NCALD, DAPK3, NKX3-1, TSPAN7, HSF4, FOXO1, SERPINB5, HLA-G,
TGIF1, KDR, TLN1, ITGAM, MYBBP1A, HTR2C, MSX1, STUB1, FBXO6, ILK, AGTR1, IGF2, TP73, RAVER1, MSH2, BCL2L11, GPC3, PICK1, USP15, IL24, F3, TAF12, PAX6, GLS, IFNA21,
MSH3, RPS8, ZDHHC17, PEX5, HTT, STIM1, TMEM43, FIZ1, CCR5, KDM1A, GJA1, DPP9, STXBP4, HCK, HESX1, ING5, CSF2RA, WASHC4, NR4A2, ZC3H7B, MAP3K7, AKIP1, KISS1R, HBEGF, STX3,
VAMP7, PNRC1, PAWR, MECOM, RILP, TNFRSF19, TAB2

Set: interacting
